microRNA set: GO0001945 lymph vessel development
Species: Mus musculus
Database: miEAA, miRWalk GO mature

microRNAs (15):
- mmu-miR-93-5p
- mmu-miR-182-5p
- mmu-miR-301b-3p
- mmu-miR-150-5p
- mmu-miR-20b-5p
- mmu-miR-9-5p
- mmu-miR-324-3p
- mmu-miR-541-5p
- mmu-miR-124-3p
- mmu-miR-19b-3p
- mmu-miR-181a-5p
- mmu-miR-15a-5p
- mmu-miR-16-5p
- mmu-miR-340-5p
- mmu-miR-17-5p
